Organism: Homo sapiens
Source: Alliance of Genome Resources disease annotations
Evidence codes: IAGP association of genotype and phenotype; IEA electronic annotation

Associated genes (1):
- COCH (cochlin): implicated, IAGP | implicated via orthology, IEA based on Coch (Mmu)

Disease: autosomal dominant nonsyndromic deafness 9
An autosomal dominant nonsyndromic deafness that is characterized by postlingual onset in the second decade with high frequency progressive hearing loss and has material basis in mutation in the COCH gene on chromosome 14q12.
Identifier: DOID:0110593
Synonyms: autosomal dominant deafness 9; AUTOSOMAL DOMINANT NONSYNDROMIC HEARING LOSS 9; DFNA9
Parent terms: is a autosomal dominant nonsyndromic deafness
